Disease: spondyloepiphyseal dysplasia Kondo-Fu type
Species: Danio rerio
Database: Alliance of Genome Resources disease annotations
Description: A spondyloepiphyseal dysplasia that has material basis in homozygous or compound heterozygous mutation in the MBTPS1 gene on chromosome 16q23.3-q24.1.
Identifier: DOID:0112283
Synonyms: MBTPS1-RELATED CONDITION; SEDKF; SED with elevated blood lysosomal enzymes
Parent terms: is a autosomal recessive disease; is a spondyloepiphyseal dysplasia
Evidence codes: IEA electronic annotation

Associated genes (1):
- mbtps1 (membrane-bound transcription factor peptidase, site 1): implicated via orthology, IEA based on MBTPS1 (Hsa)
